Organism: Homo sapiens
Source: Harmonizome dataset PFOCR Pathway Figure Associations 2023
Set type: pathway

Genes (13):
BAD, IGF1, STAT3, ILK, BAX, FGF2, EPO, IL11, SFRP2, HGF, WNT3A, RAMP2, RAMP3

Gene list: PMC2667788__F3
Paracrine mechanisms in adult stem cell signaling and therapy (Pathway Figure Optical Character Recognition, )
Study: PMC2667788
Link: https://pfocr.wikipathways.org/figures/PMC2667788__F3.html
